GO term: oligosaccharyltransferase complex
Species: Canis lupus familiaris
Database: Gene Ontology annotations
Description: A protein complex that is found in the endoplasmic reticulum membrane of eukaryotes and transfers lipid-linked oligosaccharide precursor to asparagine residues on nascent proteins. The complex includes at least eight non-identical subunits. Different forms of the complex containing distinct subunits have been detected in mammals.
Identifier: GO:0008250
Synonyms: oligosaccharyl transferase complex; OST complex
Parent terms: is a membrane protein complex; is a endoplasmic reticulum protein-containing complex; is a transferase complex; part of endoplasmic reticulum membrane
Child terms with annotated genes: oligosaccharyltransferase complex A (4); oligosaccharyltransferase complex B (4)
Aspect: cellular component
Evidence codes: IBA biological aspect of ancestor; IDA direct assay; IEA electronic annotation

Genes annotated directly (8):
- MAGT1 (magnesium transporter 1): part of, IBA; IEA
- RPN2 (ribophorin II): part of, IDA PMID:12887896; IEA; IBA
- OST4 (oligosaccharyltransferase complex subunit 4, non-catalytic): part of, IBA; IEA
- DDOST (dolichyl-diphosphooligosaccharide--protein glycosyltransferase non-catalytic subunit): part of, IDA PMID:12887896; IEA; IBA
- STT3B (STT3 oligosaccharyltransferase complex catalytic subunit B): part of, IDA PMID:12887896; IBA; IEA
- RPN1 (ribophorin I): part of, IDA PMID:12887896; IBA; IEA
- STT3A (STT3 oligosaccharyltransferase complex catalytic subunit A): part of, IDA PMID:12887896; IBA; IEA
- DAD1 (defender against cell death 1): part of, IDA PMID:12887896; IEA; IBA

Genes annotated directly: part of, IEA (7):
- TMEM258 (transmembrane protein 258)
- LOC119868947 (transmembrane protein 258-like)
- TREX1 (three prime repair exonuclease 1)
- A0A8I3MG14
- TUSC3 (tumor suppressor candidate 3)
- KRTCAP2 (keratinocyte associated protein 2)
- LOC119872320 (transmembrane protein 258-like)

Genes annotated directly: part of, IEA; IBA (5):
- A0A8I3RS29
- LOC100684456 (oligosaccharyltransferase complex subunit OSTC-like)
- OSTC (oligosaccharyltransferase complex non-catalytic subunit)
- LOC100683242 (oligosaccharyltransferase complex subunit OSTC-like)
- LOC100684247 (oligosaccharyltransferase complex subunit OSTC-like)
